Organism: Homo sapiens
Source: miEAA, GO Annotations indirect mature

microRNAs (127):
- hsa-miR-1-3p
- hsa-miR-1-5p
- hsa-miR-101-3p
- hsa-miR-101-5p
- hsa-miR-106a-5p
- hsa-miR-106b-5p
- hsa-miR-107
- hsa-miR-1252-3p
- hsa-miR-125a-3p
- hsa-miR-125a-5p
- hsa-miR-126-3p
- hsa-miR-126-5p
- hsa-miR-1277-5p
- hsa-miR-1293
- hsa-miR-133a-3p
- hsa-miR-134-5p
- hsa-miR-140-5p
- hsa-miR-141-5p
- hsa-miR-145-5p
- hsa-miR-147a
- hsa-miR-150-5p
- hsa-miR-15a-5p
- hsa-miR-15b-5p
- hsa-miR-16-1-3p
- hsa-miR-16-5p
- hsa-miR-17-5p
- hsa-miR-181a-5p
- hsa-miR-185-5p
- hsa-miR-186-5p
- hsa-miR-195-5p
- hsa-miR-199a-3p
- hsa-miR-199a-5p
- hsa-miR-200b-3p
- hsa-miR-200c-3p
- hsa-miR-203a-3p
- hsa-miR-205-3p
- hsa-miR-205-5p
- hsa-miR-206
- hsa-miR-20a-5p
- hsa-miR-20b-5p
- hsa-miR-21-5p
- hsa-miR-26b-5p
- hsa-miR-296-5p
- hsa-miR-297
- hsa-miR-299-3p
- hsa-miR-29a-3p
- hsa-miR-29b-3p
- hsa-miR-29c-3p
- hsa-miR-302d-3p
- hsa-miR-3126-5p
- hsa-miR-3163
- hsa-miR-320a-3p
- hsa-miR-329-3p
- hsa-miR-330-3p
- hsa-miR-335-5p
- hsa-miR-34a-5p
- hsa-miR-34b-3p
- hsa-miR-361-5p
- hsa-miR-362-3p
- hsa-miR-363-5p
- hsa-miR-3646
- hsa-miR-3662
- hsa-miR-369-3p
- hsa-miR-372-3p
- hsa-miR-373-3p
- hsa-miR-374a-5p
- hsa-miR-374b-3p
- hsa-miR-374b-5p
- hsa-miR-378a-3p
- hsa-miR-383-5p
- hsa-miR-3924
- hsa-miR-3941
- hsa-miR-410-3p
- hsa-miR-423-3p
- hsa-miR-424-5p
- hsa-miR-4263
- hsa-miR-429
- hsa-miR-4483
- hsa-miR-4497
- hsa-miR-451b
- hsa-miR-4524a-5p
- hsa-miR-4524b-5p
- hsa-miR-4719
- hsa-miR-4735-5p
- hsa-miR-4789-5p
- hsa-miR-495-3p
- hsa-miR-497-5p
- hsa-miR-503-5p
- hsa-miR-504-5p
- hsa-miR-5193
- hsa-miR-520g-3p
- hsa-miR-520h
- hsa-miR-567
- hsa-miR-568
- hsa-miR-5682
- hsa-miR-5688
- hsa-miR-5692a
- hsa-miR-5692b
- hsa-miR-5692c
- hsa-miR-5694
- hsa-miR-576-5p
- hsa-miR-598-5p
- hsa-miR-603
- hsa-miR-646
- hsa-miR-660-3p
- hsa-miR-670-5p
- hsa-miR-6745
- hsa-miR-6748-5p
- hsa-miR-6756-5p
- hsa-miR-6759-5p
- hsa-miR-6766-5p
- hsa-miR-6769a-5p
- hsa-miR-6769b-5p
- hsa-miR-6793-5p
- hsa-miR-6838-5p
- hsa-miR-6870-3p
- hsa-miR-6871-3p
- hsa-miR-6873-5p
- hsa-miR-6875-5p
- hsa-miR-7-1-3p
- hsa-miR-7-2-3p
- hsa-miR-718
- hsa-miR-8485
- hsa-miR-9-5p
- hsa-miR-93-5p
- hsa-miR-942-3p
- hsa-miR-95-5p

microRNA set: vascular endothelial growth factor receptor binding (GO:0005172)
